# Esophageal atresia

Organism: Homo sapiens
Source: Enrichr library Rare Diseases AutoRIF Gene Lists
Set type: genes associated with a disease
Resource: https://amp.pharm.mssm.edu/geneshot/

Genes (220):
ABO, NKX2-5, POLK, NRL, NUCLEOLIN, HOXD3, CPE, FZR1, CRP, SIX2, COL4A2, KL, HESX1, MSC, LEP, HOXA5, FES, FGF2, C5, SIX1, LHX4, POR, BCR, UCHL1, MYCN,
TCF4, NKX2-1, CDX2, HOXB5, ADM, EFS, GDNF, FLT1, SCGB1A1, COL3A1, GPR35, APC, FANCB, EFTUD2, SMS, PGP, SFRP2, LARS1, BMP4, RAN, IDS, GSTT1, CAD, ACD, FOXF1,
CAPN10, POLL, SFTPB, MSN, GIP, SKI, BAX, SFTPC, FOXC2, GRP, OMP, HGF, HNF1B, NES, PRL, SACS, GSTM1, GSTP1, PREP, STAR, TAT, STEEP1, FEV, EFNB2, SHH,
FGF1, AGA, MAK, BMP2, GAN, CALCA, LPP, HOXC4, NOTO, MMP23B, SLC25A13, NGFR, TTF1, AATF, KY, SHOX, CHAT, MAL, HOXD13, CDH1, FGF10, CAPS, MYC, DAO, GPT,
NOG, F5, IHH, SPATA17, GK, EGF, TRAP1, OSCAR, POLE, LTB, PIP, MMP23A, GAL, PARP10, MIA, EVL, NSF, TCF7L2, PCSK5, KRAS, ZEB1, HDAC1, PAM, SALL1, DERA,
TBX1, LHX1, VIP, ARSA, TEF, NAGA, MUC2, TCOF1, STAM, KIT, PTF1A, BMP7, TUB, HP, MARCO, PLEC, MTHFSD, FANCA, POU1F1, C7, APLN, DST, FGF7, FGF8, DHH,
GLI1, MKI67, DELEC1, ACACA, GLI2, TTPA, MAP2, FH, C2, ICAM1, MOS, BMPR2, COIL, C3, REN, ELF3, CHD7, MARS1, BRAF, NARS1, COL4A1, DBI, FOXL1, FCGBP, TBX2,
ACR, SLC6A7, SKIL, CTSH, HBA1, CPM, CGA, PCNA, PELO, CAMK2A, AFP, PROP1, FOXA2, RHO, CFP, F2, MBP, EYA1, SOX3, CD163, SMO, VCP, BAD, TNF, NPY,
F3, HOXA3, GLI3, ERAS, CD34, ZIC3, SOX2, TBX4, FGFR2, PTEN, SIX5, ARC, DOLK, PIGA, CCL26, HOXB3, UBE2A, LHX3, EGFR, EPPK1
